# vulvovaginal candidiasis

Organism: Mus musculus
Source: Alliance of Genome Resources disease annotations
Evidence codes: IEA electronic annotation

A candidiasis that involves fungal infection of the vaginal mucous membranes in women caused by Candida albicans. The symptoms include intense vulval pruritus, burning, erythema and dyspareunia associated with a creamy white, curd-like discharge.

Associated genes (1):
- Mbl2 (mannose-binding lectin (protein C) 2): implicated via orthology, IEA based on MBL2 (Hsa)

Identifier: DOID:2272
Synonyms: candidal cervix; candidal vulvovaginitis; candidiasis of vulva and vagina; monilial vaginitis; monilial vulvovaginitis; vulvovaginal candidiases
Parent terms: is a candidiasis; is a vulvovaginitis
